Organism: Homo sapiens
Source: miEAA, GO Annotations indirect mature

microRNAs (7):
- hsa-miR-124-3p
- hsa-miR-26b-5p
- hsa-miR-221-3p
- hsa-miR-335-5p
- hsa-let-7b-5p
- hsa-miR-30a-5p
- hsa-miR-196a-5p

microRNA set: negative regulation of phospholipase A2 activity (GO:1900138)
